Organism: Homo sapiens
Source: Harmonizome dataset CCLE Cell Line Proteomics
Set type: cell line
Association: gene-cell line associations by differential expression of genes across cell lines
Measurement: protein expression by mass spectrometry

Genes (310):
SLC39A7, RIN1, RWDD1, HYPK, ATF1, CENPS, HOMER2, CFAP298, SIVA1, GPX2, UBASH3A, PELI3, MAN1A1, PARVB, ZNF277, PEX19, TRIM36, CCL13, MANSC1, YTHDF1, ATE1, SLC35A1, MLLT1, TRIM8, CCDC85C,
TLR3, GNAI1, EFNA1, MOB2, GCFC2, CHST14, EEF1AKMT2, ANKZF1, TSPAN6, PODXL, SRPRB, KLF16, DCUN1D4, OSTF1, UBL7, RECK, MAP4K3, PPP1R37, ARHGDIA, WLS, PTPN7, CPNE2, SRP9, TMEM231, H4C1,
SP110, HSPH1, SFXN5, TGM2, COX5A, ATP13A2, CHRNE, SIX4, F13A1, KCNAB2, ABCC2, SPINT1, TIAL1, DIAPH3, NUBPL, EIF1AD, IDH2, DTNA, ATR, C5orf15, TXNDC12, POLG2, PHF6, CENPK, PUDP,
DPYSL5, EPHB3, ANKRD28, OCRL, KYAT3, HMGB3, GSPT1, CCL15, WRN, CROCC, CENPV, PM20D2, RHOT1, ATXN2, RTL8C, DDX56, PIMREG, SSX2IP, CTHRC1, COL12A1, DNMT3B, ING1, GNPNAT1, EFTUD2, ZC3HAV1,
CKAP2L, TPM1, BCAS1, CPE, POF1B, FAM20B, HMGXB3, MLX, LAD1, PWWP2B, CYRIB, INTS4, NFIL3, AK4, CHTF18, HMGB2, ZFHX4, GNAI3, YARS1, CLIP1, ORC6, GARS1, NOS1AP, RAPGEF1, EPS8L3,
LARS1, CDK4, LZIC, CRYL1, NECTIN3, RACGAP1, CD9, RBBP7, YBX2, ERLIN1, HECTD4, ZNF574, GCDH, PRPF40B, ATG5, CBX1, UCHL3, CGNL1, KPNA3, RPL11, GGA3, PADI3, OTUB1, RTN1, SELENOS,
ME2, YAP1, COX6B1, NOB1, BPTF, ARL2BP, IGF2BP1, LEF1, COX6A1, ARHGAP11A, HMGCS2, EPCAM, C1orf226, DDX60, AFG2A, SSBP3, SMNDC1, OTUD6B, SHMT1, PTGES, RPL18, RAB6C, ZBTB48, KATNAL1, MRS2,
UBR5, UBR1, DCAF8L2, PRKCG, PDE2A, RPE, SREBF2, OTUD3, SMARCC1, SERPINH1, RHOT2, MEST, WASHC3, NUCKS1, SMPDL3B, NF1, RACK1, TSPAN9, DHX37, MARCHF6, TRIM14, LARP1, TROAP, OS9, DDB1,
HSP90AB1, ANKS1B, GALE, ELMO2, DCAF7, MCU, TKFC, ALYREF, GPBP1, ZNF579, SLC29A3, RPS26, CASP3, SQSTM1, CCDC14, ZNF532, SP100, ANXA11, DEGS1, EPS8L1, HNRNPD, CPNE3, EEFSEC, DHX34, UBE2Z,
HGH1, PFDN1, TAF2, PSEN2, LNX2, POLR2C, FAM117A, LMAN1, ZNF280C, TOP3A, RRP7A, CDCA3, CCDC8, SQOR, PMS1, ACAA2, MAP2K7, SIDT2, ORAI1, CPNE7, TPD52L1, MPDU1, GALNT12, CHMP5, RELCH,
RAP1GAP2, POLR2M, NOAZFP, CEP72, ANTXR2, MCM2, PCBP2, SCN11A, UBE2E2, PSMA1, HEATR3, NMNAT3, RPLP0, CHMP6, SEC61B, CAMK1D, ADD2, TMPPE, RPL32, COPG1, SEPSECS, IPO7, HBS1L, ATP8B1, FCF1,
TUBB2A, UBE2A, PCDHB2, PSMB3, SLC6A8, ATP1B1, PHC2, NAE1, SMAD9, INTS8, MCM8, SERPINB2, PRSS8, PAFAH1B3, ICMT, MAPDA, POLR1B, ZDHHC8, PALM, MIER3, EEIG2, FCSK, COG7, EXOSC10, TEPSIN,
SLC38A10, SLC29A1, RABIF, COX4I1, AKT1, ACBD5, DCTN1, NHLRC2, MAZ, EREG

Gene set: IGR1_SKIN
Melanoma cell line (Cancer Cell Line Encyclopedia)
Link: https://depmap.org/portal/cell_line/IGR1_SKIN
